Phenotype: cortisol biosynthetic process
Species: Danio rerio
Database: ZFIN single-gene phenotypes, by affected structure or process
Description: The chemical reactions and pathways resulting in the formation of cortisol, the steroid hormone 11-beta-17,21-trihydroxypregn-4-ene-3,20-dione. Cortisol is synthesized from cholesterol in the adrenal gland and controls carbohydrate, fat and protein metabolism and has anti-inflammatory properties.
Identifier: GO:0034651
Synonyms: cortisol biosynthesis; cortisol formation; cortisol synthesis
Parent terms: is a glucocorticoid biosynthetic process; is a primary alcohol biosynthetic process; is a cortisol metabolic process; is a ketone biosynthetic process; is a olefinic compound biosynthetic process; is a tertiary alcohol biosynthetic process
Aspect: biological process

Genes whose perturbation gives this phenotype (3):
- fdx1 (ferredoxin 1): (disrupted) WT + MO1-fdx1 ZDB-PUB-151210-3
- fdx1b (ferredoxin 1b): (disrupted) fdx1b<uob205/uob205> ZDB-PUB-151210-3
- cyp11a1.2 (cytochrome P450 family 11 subfamily A member 1, tandem duplicate 2): (disrupted) AB + MO2-cyp11a1.2 ZDB-PUB-130610-78
